Organism: Caenorhabditis elegans
Source: WormEnrichr library GO Biological Process GeneRIF Predicted zscore
Set type: genes predicted for the term from their co-expression with genes already linked to it

Genes (200):
afd-1, aho-3, aipr-1, ari-1.4, asd-1, ash-2, baz-2, bed-2, C02F12.8, C05C10.5, C05E11.3, C16H3.3, C25A11.2, C32D5.10, C33A11.2, C49F5.6, C50B6.3, cam-1, cash-1, cbp-1, ccr-4, ccz-1, cdc-14, ced-4, ceh-44,
ceh-58, cnt-2, csk-1, cyk-4, daf-1, daf-18, daf-19, dcap-2, ddr-2, dip-2, dmd-9, dpff-1, dpy-21, dpy-27, dsh-1, dyf-17, efn-4, egg-6, egl-26, egl-27, ehbp-1, ehs-1, ekl-4, elt-6, epc-1,
exc-4, F12A10.8, F12F6.1, F14B4.1, F14H3.5, F20C5.6, F23D12.2, F26G5.1, F31A3.5, F31B9.3, F32D1.7, F36D4.5, F38B7.3, F43H9.3, F47D12.9, F47G4.4, F48A11.4, F54D10.5, F55A12.5, F56C11.5, flcn-1, gld-3, grk-1, H25P19.1, hmg-12,
hmg-20, hmp-2, hmr-1, hsf-1, icp-1, ing-3, inx-7, jmjd-2, K09F5.6, K10C3.4, kal-1, kin-4, lag-1, lat-1, let-526, let-607, let-92, lin-26, lsy-22, M01B12.4, M01E5.3, M151.7, maco-1, madf-2, magi-1,
mbk-2, mdt-28, meg-1, mei-1, mel-11, mes-4, mex-5, mex-6, mig-14, mig-5, miz-1, mrg-1, mtm-3, mtm-9, mvb-12, nfya-2, nfyb-1, nhr-20, nhr-274, nhr-66, nlr-1, noca-1, nono-1, num-1, nyn-2,
oma-2, otub-4, par-3, pbrm-1, peli-1, phac-1, picc-1, pie-1, pig-1, pos-1, pph-4.2, pqn-41, psf-3, puf-5, puf-6, R04E5.8, R09F10.3, rbr-2, rgs-1, rin-1, rnp-1, sam-10, sam-4, sax-3, sax-7,
set-14, set-16, set-19, smp-1, snrp-200, snx-27, spn-4, sup-17, sur-2, T09B9.1, T10D4.6, T20F5.6, T23F11.4, T27F6.7, tag-266, tbp-1, tcl-2, tdpt-1, tmem-39, toca-1, tol-1, trcs-2, tres-1, unc-101, unc-26,
unc-40, unc-71, unc-84, vab-1, W05H9.2, W09G3.6, wdr-20, Y119C1B.10, Y48E1C.1, Y48G1C.12, Y54G11A.9, Y57G11C.33, Y69H2.7, zag-1, ZC53.1, zfp-1, zhp-4, zif-1, zipt-11, ZK287.1, ZK484.3, ZK524.4, ZK829.9, ztf-8, zyg-11

Set: positive regulation of protein phosphorylation (GO:0001934)
